Organism: Homo sapiens
Source: ChEA3 tissue library, brain
Content: genes co-expressed with the factor in samples of this tissue

Co-expressed genes (300):
CTD-2331H12.8, PCDHB1, IKZF3, TRIM72, CA5A, TOGARAM2, KCNK6, RP11-65B23.5, ZNF891, ZBTB8B, RP11-737F10.1, MARVELD2, SCIN, TCF23, OR4D11, CEACAM18, SHOX, HNRNPA1P54, OR4X1, UBQLN4P2, RP11-962G15.2, MAS1LP2, OR51D1, BPY2, BPY2B,
BPY2C, OR9G9, PRAMEF10, OR51P1P, OR6N1, WBP1LP5, CLUHP2, RP11-212J19.1, OR4A41P, OR2A15P, OR9Q2, OR4C46, OR6U2P, CTD-2564P9.3, OR5A2, OR4C2P, OR2G3, OR5AR1, SLC20A1P2, FAM166AP2, OR4D8P, RP11-48L13.1, OR5M9, OR5M5P, OR51G1,
OR10Z1, CDY1B, RP11-384D10.1, CDY20P, RP11-189G24.2, RBM22P13, RP11-173M1.3, CTB-60E11.12, OR4K14, RP11-210L7.1, OR4K13, KIR3DP1, RP11-88L20.1, OR4A9P, KLRD1, OR6Y1, OR6K2, GAPDHP56, RP11-1360M22.10, OR10A7, PRAMEF30P, SLC7A15P, IGKV2OR2-10, IGKV2D-14, OR7A11P,
SLC20A1P3, RP11-1081L13.5, RP11-222O23.1, GSTA12P, PRAMEF32P, RP11-359P18.8, RP11-404F10.5, OR51L1, ORC6, CH507-236L23.4, RP4-775C13.3, OR6K4P, OR52E1, OR10R3P, AC073465.2, CTD-2132H18.5, RP11-321E2.12, OR4A42P, MAGEB6B, ZNF70, RP11-12D5.4, OR4C49P, OR4B1, RP11-15D14.2, POLR3KP1,
OR5G1P, IGHV1OR15-9, OR6S1, COL11A2P1, OR9G1, OR10J9P, IGHV8-51-1, AC002523.1, CRIPTOP1, RP11-241N4.2, OR10G5P, FAM166AP7, OR5D15P, OFD1P8Y, IGHVII-31-1, RP1-276J11.3, RP11-696N14.3, OR4F14P, MTCYBP20, AC008984.7, CDY15P, PPP1R26P5, AARS1P1, AF003529.2, CH17-223I5.1,
OR51A7, RP11-325M4.2, OR10J7P, RP11-435I3.1, RP11-23A22.1, OR51H2P, OR10H3, RP4-810F7.1, AC008984.5, XXBAC-BPG16N22.5, IGLV4-3, DEFB4A, OR5BE1P, LL22NC03-23C6.12, IGHV3-29, OR4A43P, IGKV2-23, OR4K17, RP11-323C15.1, IGHV3OR16-15, RP11-656A10.1, KRT19P6, OR4L1, IGHV3-75, RP11-536P16.8,
OR4C5, OR8B12, CRPP1, TRBV17, IGHVII-22-1, IGKV2-10, OR9G3P, OR10P1, OR5AP1P, RP11-710N8.3, OR5L1, OR1S1, IGHV1OR21-1, OR52Y1P, OR4Q3, CYP2A7P1, OR7G2, OR2AS2P, KRTAP3-4P, DUX4L31, DEFB106A, RP11-21G20.4, OR52J3, CLUHP11, OR4A2P,
RP11-359P18.2, KRT127P, PRAMEF29P, OR11K2P, IGHV3-52, OR4A15, AC012075.1, OR2T7, AC006133.7, IGKV1D-35, OR4A17P, IGHVII-26-2, RP11-561G1.3, AC010468.3, RP11-80F22.16, SLC2AXP1, OR2A2, RP11-812E19.5, AC006499.3, IGKV3D-34, OR4A21P, S100A7P3, OR4A19P, AC092601.1, CHEK2P3,
MTND6P20, IGLV3-26, RP11-419N10.6, AC004062.2, OR8U3, OR51S1, OR4C9P, IGLV3-2, KRTAP25-1, OR2A5, RP5-1125M8.3, RAC1P6, OR9I3P, IGKV1-32, PUDPP3, RP3-358H7.1, AC090955.5, GS1-69O6.1, OR1M4P, OR5W1P, RP4-552O12.1, IGKV3D-25, CLUHP1, UBQLN1P1, XXBAC-BPG13B8.11,
IGHVII-74-1, TRBV15, RP11-56L13.4, OR5L2, IGHV3OR16-11, HMGN1P6, OR52J2P, GEMIN2P1, OR4A13P, OR9G2P, PRAMEF35P, RP11-285A15.1, OR4K4P, GU182352.1, OR4D9, OR4S1, RP11-25D10.1, OR5H14, IGLVI-68, RP11-170L3.6, AC092646.1, OR10R1P, RP11-633G11.1, IGKV2-19, OR7D1P,
RP11-499P1.1, RP11-170L3.7, RP11-60C6.6, TEX13A, DEFB106B, VN1R64P, DEFT1P, RP11-244C20.2, RP11-767C6.1, OR10U1P, IGKV3-34, RP11-313I2.10, RP1-20N18.4, OR4C1P, OR4D2, RBMY2AP, RPL36P1, OR8L1P, RP11-10A14.8, RP4-666O22.3, RBMY2CP, RBMY2DP, OR4R2P, IGKV1-35, CTD-2351A8.1,
CTC-339O9.2, MTCYBP9, RP11-762J3.1, USP9YP18, AC171558.2, RP11-75N20.2, RP11-157B13.1, RP11-157B13.14, IGHVIII-25-1, IGLVVI-25-1, REXO1L5P, RP11-455J15.1, RP11-62L10.1, NCOR1P3, RPS27AP14, CDY8P, AC006499.5, OR7K1P, OR5M1, OR5M4P, WBP1LP11, OR51G2, DEFB127, IGKV1-37, AC006499.6

Transcription factor: ZNF320 (zinc finger protein 320)
